Organism: Drosophila melanogaster
Source: FlyBase gene groups

Members (7):
CG46385, Gld2, hrg, MTPAP, Trf4-1, Trf4-2, wisp

Gene group: Poly(a) polymerases (PAPS)
Identifier: FBgg0001284
Parent terms: subgroup of Adenylyltransferases (ADTF)
